Disease: Involuntary Quiver
Species: Homo sapiens
Database: DisGeNET, all sources
UMLS: C1527384
Class: Sign or Symptom

Score 0.3 or more (9):
ACHE, ADORA2A, ADRB2, ATP7A, CHRM4, CYP2D6, HTR1A, SCN8A, TRH

Score below 0.1, mostly text-mined (1):
- SPTBN4 (spectrin beta, non-erythrocytic 4)
